Torkinib
Homo sapiens, KEA3, KinomeScan library

Content: kinases bound by a drug in KINOMEscan assays

Kinases bound (210):
AAK1 ABL1 ABL2 ACVR1 ACVR1B ACVR2A ACVR2B ACVRL1 AKT3 ALK AMPK ANKK1 AXL BLK BMP2K BMPR1A BMPR1B BMPR2 BMX BRAF BRSK1 BRSK2 BTK CAMK1 CAMK1D
CAMKK2 CASK CDK19 CDK7 CDK8 CHEK2 CHUK CLK1 CLK2 CLK4 COQ8B CSF1R CSK CSNK1A1 CSNK1A1L CSNK1D CSNK1E CSNK1G3 CSNK2A1 CSNK2A2 DAPK1 DAPK2 DAPK3 DCLK3 DDR1
DDR2 DMPK DSTYK DYRK1A DYRK2 EGFR EIF2AK2 EPHA1 EPHA2 EPHA3 EPHA4 EPHA6 EPHA8 EPHB1 EPHB2 EPHB6 ERBB2 ERBB3 ERBB4 ERN1 FGFR1 FGFR2 FGFR3 FGFR4 FGR
FLT3 FLT4 FRK FYN GAK GRK1 GRK7 HCK HIPK1 HIPK2 HIPK3 HIPK4 IRAK1 IRAK3 IRAK4 JAK1 JAK2 JAK3 KC1G1 KC1G2 KGP2 KIT KKCC1 KPCD KPCE
KPCL LATS2 LCK LRRK2 LTK LYN M3K2 M4K1 MAP3K1 MAP3K19 MAP3K20 MAP3K3 MAP3K7 MAP3K9 MAP4K2 MAP4K4 MARK2 MELK MINK1 MKNK1 MKNK2 MLCK MP2K1 MP2K2 MP2K3
MP2K4 MP2K5 MTOR MYLK MYLK2 MYLK4 MYO3A MYO3B NLK NTRK1 NTRK2 NTRK3 NUAK2 PAK2 PAK4 PAK5 PAK6 PFCDPK1 PGFRA PGFRB PHKG1 PHKG2 PI42C PI4KB PIK3C2B
PIK3C2G PIK3CA PIK3CB PIK3CD PIK3CG PIM1 PIM2 PIM3 PIP5K1C PKAC PKMYT1 PKNB PLK2 PLK3 PLK4 PTK6 RAF1 RET RIOK2 RIPK2 RIPK4 RPS6KA1 RPS6KA2 RPS6KA3 RPS6KA4
RPS6KA5 RPS6KA6 SIK1 SIK2 SIK3 SLK SRC STK10 STK16 STK17B STK26 STK3 STK32A STK32B STK33 STK35 TAOK1 TAOK2 TAOK3 TEK TESK1 TGFBR1 TGFBR2 TIE1 TNIK
TNK1 TNK2 TNNI3K TTK TXK TYK2 ULK2 VGFR1 VGFR2 YES1
